# 17855657-Table2b

Organism: Homo sapiens
Source: Harmonizome dataset GeneSigDB Published Gene Signatures
Set type: PubMedID
Association: gene-PubMedID associations by PubMedID of publication reporting gene signature
Measurement: association by data aggregation

Genes (16):
TRAF5 MLPH PDCD4 GLUD1 BTBD7 SEMA3C DHRS7 PHF3 CELSR2 YPEL5 SPTAN1 LAPTM4A QDPR RHBDF1 KIAA0040 COPZ1

Study: PMID:17855657
Link: http://genesigdb.org/genesigdb/signaturedetail.jsp?signatureId=17855657-Table2b
